elongator holoenzyme complex
Mus musculus, Gene Ontology annotations

A heterohexameric protein complex composed two discrete heterotrimeric subcomplexes that is involved in modification of wobble nucleosides in tRNA.

Identifier: GO:0033588
Parent terms: is a intracellular protein-containing complex; is a catalytic complex
Aspect: cellular component
Evidence codes: IBA biological aspect of ancestor; IEA electronic annotation; ISO sequence orthology; ISS sequence or structural similarity

Genes annotated directly (1):
- Elp3 (elongator acetyltransferase complex subunit 3): part of, ISS; IBA; IEA; ISO

Genes annotated directly: part of, IEA; ISS; IBA; ISO (5):
- Elp6 (elongator acetyltransferase complex subunit 6)
- Elp2 (elongator acetyltransferase complex subunit 2)
- Elp5 (elongator acetyltransferase complex subunit 5)
- Elp1 (elongator complex protein 1)
- Elp4 (elongator acetyltransferase complex subunit 4)
